myelofibrosis
Mus musculus, Mouse Genome Informatics, Mammalian Phenotype annotations of single-gene genotypes

appearance of fibrous connective tissue in the bone marrow, often resulting from inflammation or injury; especially replacement of the marrow with collagenous connective tissue fibers, frequently accompanied by splenomegaly and anemia or cytopenias

Identifier: MP:0011747
Synonyms: bone marrow fibrosis; myelosclerosis; osteomyelofibrosis
Parent terms: is a abnormal bone marrow morphology

Genes whose perturbation gives this phenotype (10):
- Zfand2b (zinc finger, AN1 type domain 2B): Zfand2b<tm1Otin>/Zfand2b<tm1Otin> PMID:26692333
- Esr2 (estrogen receptor 2 (beta)): Esr2<tm1Unc>/Esr2<tm1Unc> PMID:12740446
- Gata1 (GATA binding protein 1): Gata1<tm2Sho>/Gata1<tm2Sho> PMID:12149188; Gata1<tm2Sho>/Y PMID:12149188
- Mir146 (microRNA 146): Mir146<tm1.1Bal>/Mir146<tm1.1Bal> PMID:21576471
- Mpig6b (megakaryocyte and platelet inhibitory receptor G6b): Mpig6b<tm1.1Arte>/Mpig6b<tm1.1Arte> PMID:23112346
- Stim1 (stromal interaction molecule 1): Stim1<Sax>/Stim1<+> PMID:17965774
- Clcn7 (chloride channel, voltage-sensitive 7): Clcn7<tm1.1Teti>/Clcn7<tm1.1Teti> PMID:24185277
- Arid4a (AT-rich interaction domain 4A): Arid4a<tm1Alb>/Arid4a<tm1Alb> PMID:18728284
- Nbeal2 (neurobeachin-like 2): Nbeal2<tm1a(EUCOMM)Wtsi>/Nbeal2<tm1a(EUCOMM)Wtsi> PMID:25258341
- Ncor2 (nuclear receptor co-repressor 2): Ncor2<tm1Rev>/Ncor2<tm1Rev> PMID:24191050
